Organism: Danio rerio
Source: FishEnrichr library GO Biological Process 2018
Set type: genes annotated to a Gene Ontology biological process

Genes (15):
ccs, cyb5r4, cyba, ncf1, ncf4, noxo1a, noxo1b, nrros, sh3pxd2aa, sh3pxd2ab, sh3pxd2b, sod1, sod2, sod3a, sod3b

Gene set: superoxide metabolic process (GO:0006801)
